Organism: Homo sapiens
Source: Harmonizome
Protein domains predicted for gene products based on sequence similarity to known domain signatures

## Occludin/RNA polymerase II elongation factor, ELL domain
Genes: ELL, ELL2, ELL3, MARVELD2, OCEL1, OCLN

## MMS22-like, C-terminal
Genes: MMS22L

## Endonuclease III-like, conserved site-2
Genes: MUTYH, NTHL1

## Catalase, mono-functional, haem-containing, clades 1 and 3
Genes: CAT

## Histone acetyltransferase ELP3
Genes: ELP3

## CO dehydrogenase flavoprotein, C-terminal
Genes: AOX1, XDH

## Methionyl-tRNA formyltransferase
Genes: MTFMT

## Cationic amino acid transporter 3
Genes: SLC7A3

## GPI transamidase component Gaa1
Genes: GPAA1

## MKL/myocardin-like protein 1
Genes: MRTFA

## Natural killer cell receptor 2B4 immunoglobulin domain
Genes: CD244

## Glycosyl hydrolase family 38, C-terminal
Genes: MAN2A1, MAN2A2, MAN2B1, MAN2B2, MAN2C1

## Cytochrome c oxidase subunit 6C
Genes: COX6C

## Ribosomal protein S19 conserved site
Genes: RPS15

## Tyrosine-protein kinase, neurotrophic receptor
Genes: NTRK1, NTRK2, NTRK3

## Coiled-coil domain-containing protein 56
Genes: COA3

## Gamma-glutamyl phosphate reductase GPR
Genes: ALDH18A1

## THAP domain-containing protein 2
Genes: THAP2

## Hermansky-Pudlak syndrome 3 protein, C-terminal domain
Genes: HPS3

## Programmed cell death protein 2, C-terminal
Genes: PDCD2, PDCD2L

## Lon protease homolog, chloroplastic/mitochondrial
Genes: LONP1

## Tumour-suppressor protein CtIP N-terminal
Genes: RBBP8, RBBP8NL

## Chordin-like protein 1
Genes: CHRDL1

## Calcium-binding protein CAB45
Genes: SDF4

## Potassium channel, voltage-dependent, beta subunit, KCNAB2
Genes: KCNAB2

## Archaeal RpoK/eukaryotic RPB6 RNA polymerase subunit
Genes: POLR2F

## Coiled-coil domain-containing protein 68
Genes: CCDC68

## Putative sodium bile acid cotransporter
Genes: SLC10A7

## Sodium/potassium-transporting ATPase subunit alpha-2
Genes: ATP1A2

## AATF leucine zipper-containing domain
Genes: AATF


Collection: InterPro Predicted Protein Domain Annotations
